# positive regulation of cell fate specification

Organism: Homo sapiens
Source: miEAA, miRPathDB GO Biological process mature

microRNAs (3):
hsa-miR-103a-3p, hsa-miR-132-3p, hsa-miR-15a-5p
